# optic nerve (part 2 of 3)

Organism: Sus scrofa
Source: TISSUES (Jensen lab), experiments channel; confidence from 1 to 5
Aspect: BrendaTissueOBO

The optic nerve is the nerve that connects the eye to the brain and carries the impulses formed by the retina to the visual cortex of the brain.

Genes annotated directly: confidence 0, Array, continued:
ssc-miR-2366 NEK1 KNDC1 RPUSD1 FRS3 PDIK1L RBM38 METTL25B CYP4A24 CASP3 LOC100518622 BUD23 JUNB HIRIP3 CUL5 SEPTIN9 KRT10 TRIM15 GALM GHR PDCD7 A0A287B5P1_PIG EML2 HOMER2 FAM171A2
KASH5 SERPINA3-2 FMO5 ANKMY2 ABCF2 CDH7 PKIB ODR4 NSUN7 MYO18B CD79A TCEAL1 RPS6KA1 TRNAU1AP ATG2A FBXL18 DPP3 CDK8 MTARC2 NOLC1 SPATA13 NSD1 SKAP2 SLC16A13 FAM185A
ARHGAP6 LOC100522263 TBC1D17 TRIM21 PEX13 CELSR3 GREM2 KIAA1328 CD8A ADAM15 LOC100513868 SLC47A2 TMEM114 MAPK8IP3 BZW2 MRPS34 PFKFB4 CRYBB2 EIF4E2 GDPD5 TRPM3 CLCC1 PARD6B TTI2 ASAP1
RSAD1 CTBP2 PTPRU G2E3 FAM124A SVOP CHM LRRFIP1 EFCAB7 TRIM7 EHD4 GATA5 FCSK LOC100518330 NUDT16 IMP4 NANOG GGH YDJC PEX3 TATDN1 PEX12 ERCC6L2 OLFM3 ROBO4
NKX1-2 ADPGK TUBB1 ADAM23 PGAP6 LOC100737988 STK32A PACSIN1 ITGA11 RANBP6 MAP3K8 AEN SHE HMBS HNMT CACNA1E CLEC3B FOXB1 ABHD11 CCDC146 CAPS2 NDUFAF2 NAGPA PMPCB LYSMD4
CPS1 F1SUX2_PIG HAUS7 PGM2L1 NANOS1 KCNH2 CEP76 TBX19 PTCD2 SIRT1 K7GRN6_PIG OASL L2HGDH TMEM204 THYN1 VENTX AP2S1 DMP1 HPS5 FBXW8 RASL11B MIR99B CORO1A KCNJ11 LOC100513800
ZNF648 CSPG5 IL17RC EVI5 DNAH10 UBR3 NRROS VAX2 TPD52L1 LOC100521140 POMT1 SNTB1 RGS4 HOXB3 FTSJ1 ANKRD13B C14orf119 SYCE2 PTH2 LOC100512181 TCF23 GANC BEST1 CIBAR1 CTNNBL1
UTP3 EMILIN1 FEM1C ZIC5 MTOR CNTNAP5 FOXI2 TRMT10B LOC100513259 ASNS SCN4A F1RXJ3_PIG AS3MT ZNF250 F1SSN1_PIG RABGGTA KRTCAP3 PPP1R10 ZNF830 LOC100513741 PSMD14 ADAMTS5 SDC1 STK24 PHYHD1
MIR34A BTD SRM PWP1 LOC100523805 URM1 KCNK17 ENTREP2 AGTPBP1 PRR15 CASP9 TRAPPC11 CHEK1 ATP4B ACE RAB20 PDZRN4 BRD7 INTS5 MYCL PNO1 RNASEK LOC100151922 MIDEAS DTNBP1
WNT7A XPR1 ARRDC3 SECISBP2 TBC1D10A TUBGCP4 ADAMTSL4 FOXL1 LOC100624226 ATG12 PMEPA1 PCYOX1L YIF1B NUBPL FUBP3 PPIL1 ZSWIM8 SELENOM SCLT1 GNL1 GPT BBS12 GLP1R MROH6 DERL3
ALOX15B DMXL1 KRT75 TDRD1 C12orf66 SLC35F6 TMEM106A ICE2 DCLRE1A MANSC4 LOC100516631 ALDH4A1 ECRG4 CD200R1 UNC80 TIMM22 PRDX4 F1RXJ8_PIG UBE2O TUB MIR505 BLTP2 ssc-miR-19b ABRA RPS11
SERTAD1 CDCP1 FAM181B DOLPP1 SCIMP LOC100525729 PIANP LOC100525053 PIP4K2C RDH14 PHKG2 C4orf46 C15H2orf69 LZTS1 C8G DHX58 TARBP2 ZBTB26 EML3 UBA7 FLYWCH1 CITED4 TAPT1 RINT1 ZNF518A
DDRGK1 MRPL19 PRKAA2 ASCL4 LOC110258722 ZWILCH EGR3 MEPCE ZNF613 SSRP1 RORB CD44 ADGRB2 TOMM20L RASA3 LOC100157987 PAX5 SF3B6 MAP7D3 HOXC13 ZNF671 RRM2B C5orf15 PTH2R ELOVL4
SLC68A1 MYO1B SH2D3C SLC35D1 SNX2 CCDC85A RGP1 BAZ1A OGFOD3 NFKBIE SLC35F5 IGF2BP1 CERT1 INTS4 PKP1 FSD1L WT1 CASZ1 GLRB USP47 JMY SOX13 RBPMS2 WDR54 ALKBH8
CYB561D1 KLHDC2 NDUFA5 PPP1R8 PNPLA8 GTF3C1 LOC100514009 SART3 GOLGB1 CDC34 GPR161 NOL4 TRIM68 ZNF629 AP3B2 INHBA IL13RA1 IMPA1 ZNF277 POGLUT1 ADD2 ALX1 TAF6L RIPOR2 I3LN83_PIG
HIBCH ASXL1 SPATA20 LOC100520991 CNST IGSF9B ORAI2 NKAIN1 ZNF541 PROCR QRFP CDKAL1 BID TEX44 PEAR1 TRIM45 PARVG TMEM108 UPF2 NOL6 UBASH3B ELL BTBD19 CD3G GNPDA2
FAM78A AKAP9 BMS1 XRRA1 POLR3C HOXD3 NDUFB11 MED25 KIF27 SLC34A2 SLC26A6 NPM3 TTC23 SRP54 ABHD10 APOO SLC25A25 ADAM8 RMDN3 POU3F4 LETM2 NPLOC4 LOC100520342 KLHDC4 ALG2
MINDY4 SIM1 CSF3 RARA RPAP3 SLC9B2 CBFA2T3 JCHAIN QRFPR ZER1 LINS1 MAGEL2 BCKDHB RAMP1 AKIRIN2 WDR43 TAFA4 CEACAM16 PDZD11 LOC100736569 IFFO1 LHCGR CA2 ZNF217 SPATA17
MED7 RABGAP1L ZBTB1 SLC16A14 ARHGEF1 DNAJC18 RAB4A ARID1B GPD1L ENOSF1 ESCO2-2 WNT9B SPAG5 TRIP6 GABPB1 CFTR DPYSL5 SCNN1A TNIP1 MANBA ZNF45 DPM2 SYTL5 HCRT SLC4A1AP
DZIP1 NOPCHAP1 RSPH14 PRKDC AKR1B1 ANKS3 BHLHA9 PRSS16 LOC100522130 CYTL1 EIF2B2 KDM6B HMGXB3 TELO2 RABGEF1 GK5 SLX4 LLPH CENPC CSRNP1 KCNJ9 LOC106510297 RUNX1 DZIP3 ZNF143
METTL4 KITLG SLC25A20 GRAP2 NXT1 CD93 GATAD1 TAGAP LOC100153094 ANKRD22 KCNG4 PCNP CRNN PELP1 SLC38A10 FAM177B NFATC2IP CHRDL2 USP13 RP1L1 NARS2 LOC100516511 CCDC33 MCEE MRPL12
TXNRD3 FAM193A LOC102165484

Genes annotated directly: confidence 1, Array (4110):
A0A286ZS34_PIG, A0A287AX26_PIG, A0A287B5Q2_PIG, A0A287B6B5_PIG, A0A287B6P1_PIG, A0A5G2QBT0_PIG, A0A5G2QDW9_PIG, A0A5G2QED1_PIG, A0A5G2QK97_PIG, A0A5G2QKX6_PIG, A0A5G2QKY7_PIG, A0A5G2QZ01_PIG, A0A5G2R693_PIG, A0A5G2R9S5_PIG, A0A5G2RBJ3_PIG, AAGAB, AAK1, AAMP, AAR2, AARS1, AASDH, ABAT, ABCA5, ABCA9, ABCB1,
ABCB10, ABCB8, ABCB9, ABCC5, ABCE1, ABCF3, ABCG5, ABHD13, ABHD14A, ABHD3, ABHD4, ABHD6, ABI1, ABI2, ABL1, ABR, ABRAXAS2, ABTB1, ACAA2, ACACA, ACADL, ACADSB, ACADVL, ACAN, ACAT2,
ACBD3, ACBD5, ACER3, ACIN1, ACKR3, ACO1, ACOX1, ACP1, ACP2, ACP5, ACP6, ACSL3, ACSL4, ACSS1, ACSS3, ACTC1, ACTL6A, ACTN1, ACTR3B, ACTR8, ACVR1, ACVR1B, ACVR2A, ACVR2B, ACY1,
ADAM10, ADAM12, ADAM19, ADAM22, ADAM9, ADAMTS10, ADAMTS13, ADAMTS20, ADAMTS4, ADAMTS9, ADAP1, ADAR, ADCK5, ADCY1, ADCY2, ADCY5, ADCY9, ADD1, ADGB, ADGRA2, ADGRA3, ADGRB3, ADGRD1, ADGRE5, ADGRL1,
ADGRL2, ADH5, ADK, ADO, ADORA1, ADORA3, ADSL, AEBP1, AEBP2, AFDN, AFF2, AFF4, AFTPH, AGA, AGAP1, AGK, AGL, AGMO, AGO1, AGO2, AGO4, AGPAT2, AGPAT3, AGPAT5, AGPS,
AHCTF1, AHCY, AHCYL1, AHI1, AHNAK, AHNAK2, AIDA, AIF1, AIFM2, AIG1, AK4, AK5, AKAP10, AKAP11, AKAP12, AKIRIN1, AKT3, AKTIP, ALAS1, ALDH18A1, ALDH1L2, ALDH2, ALDH3A2, ALDH6A1, ALDH9A1,
ALG13, ALG3, ALG6, ALG8, ALKBH2, ALKBH5, ALKBH6, ALMS1, ALOX5, ALOX5AP, ALPK1, ALS2, AMELX, AMFR, AMIGO2, AMOT, AMPH, AMT, AMZ2, ANAPC1, ANAPC13, ANAPC15, ANAPC16, ANAPC2, ANAPC4,
ANAPC7, ANGEL1, ANGPTL2, ANGPTL7, ANK1, ANK3, ANKFY1, ANKH, ANKLE2, ANKRD10, ANKRD12, ANKRD13A, ANKRD13C, ANKRD16, ANKRD27, ANKRD28, ANKRD34C, ANKRD40, ANKRD44, ANKRD50, ANKRD52, ANKRD6, ANO10, ANO6, ANOS1-2,
ANP32A, ANPEP, ANTXR2, ANXA1, ANXA4, ANXA6, ANXA7, ANXA8, AOPEP, AP1B1, AP1G1, AP1S2, AP2A1, AP2B1, AP2M1, AP3M2, AP3S2, AP4S1, AP5Z1, APBB1, APBB2, APCDD1L, APH1A, APH1B, APMAP,
APOA1, APOA4, APOBEC3B, APOE, APPBP2, APPL2, AQP5, ARAF, ARAP2, AREL1, ARF5, ARF6, ARFGAP3, ARFGEF1, ARFGEF2, ARFGEF3, ARFIP1, ARG2, ARGLU1, ARHGAP12, ARHGAP17, ARHGAP23, ARHGAP29, ARHGAP31, ARHGAP32,
ARHGAP36, ARHGAP42, ARHGEF12, ARHGEF17, ARHGEF2, ARHGEF26, ARHGEF3, ARHGEF6, ARID1A, ARID4B, ARID5B, ARIH2, ARL1, ARL10, ARL15, ARL2, ARL2BP, ARL8B, ARMC1, ARMC9, ARMCX2, ARMCX3, ARMH3, ARNT, ARNT2,
ARPC1A, ARPC1B, ARPC4, ARPC5, ARPC5L, ARPIN, ARSB, ARSL, ASAH1, ASAP3, ASB1, ASB6, ASB7, ASCC1, ASCC3, ASF1A, ASH1L, ASH2L, ASIC1, ASPA, ASPDH, ASPH, ASPHD2, ASPNAT, ASXL2,
ATAD1, ATAD2B, ATCAY, ATE1, ATF2, ATF3, ATF7, ATG13, ATG2B, ATG3, ATG4C, ATG5, ATG7, ATG9A, ATL1, ATN1, ATOH8, ATOSA, ATP10B, ATP10D, ATP11C, ATP13A3, ATP1B1, ATP23, ATP2A3,
ATP2B1, ATP2B3, ATP2B4, ATP2C1, ATP5F1A, ATP5F1E, ATP5MC3, ATP5MF, ATP5PB, ATP5PO, ATP6AP2, ATP6V0A2, ATP6V0D1, ATP6V1B2, ATP6V1C1, ATP6V1F, ATP6V1H, ATP7A, ATP9B, ATPAF2, ATRAID, ATRN, ATRNL1, ATXN1L, ATXN3,
ATXN7, AUH, AUP1, AURKA, AUTS2, AVEN, AZI2, AZIN2, B3GALNT2, B3GAT1, B4GALNT1, B4GALT1, B4GAT1, BAALC, BABAM1, BABAM2, BACE1, BACE2, BACH1, BACH2, BAG3, BAG5, BAIAP2L2, BASP1, BAZ1B,
BAZ2A, BBC3, BBLN, BCAP31, BCAS3, BCAT1, BCAT2, BCKDK, BCL11B, BCL2L1, BCL2L11, BCL2L13, BCL6, BCL9, BCL9L, BCLAF3, BCR, BDP1, BECN1, BEX1, BEX3, BFAR, BICC1, BICD1, BICDL1,
BICRAL, BLNK, BLOC1S1, BLOC1S2, BLTP1, BLTP3A, BMP2K, BMP4, BMP6, BMP7, BNC2, BNIP2, BNIP3, BOC, BOD1, BOD1L1, BPNT1, BRCA1, BRD10, BRD3, BRD4, BRI3BP, BRICD5, BRIX1, BRK1,
BROX, BRPF1, BSDC1, BTAF1, BTBD1, BTBD7, BTBD9, BTG1, BTRC, BUD13, BYSL, C11orf52, C11orf54, C12orf29, C12orf4, C14H12orf43, C16orf58, C16orf72, C18orf25, C1orf21, C1orf210, C1orf53, C1orf74, C1QA, C1QC,
C1QL4, C1QTNF1, C1QTNF2, C2, C20orf194, C20orf27, C2CD5, C2orf76, C2orf88, C3, C5H22orf23, C5orf24, C5orf30, C6H19orf33, C6orf89, C7orf25, C8orf37, C8orf82, CA10, CA11, CA5B, CAB39, CAB39L, CABCOCO1, CABIN1,
CABLES1, CACNG4, CACNG7, CACNG8, CADM1, CADM2, CADM3, CADM4, CALCOCO1, CALCRL, CALD1, CALU, CAMK2D, CAMK2G, CAMK2N1, CAMSAP2, CAND1, CAP2, CAPN15, CAPN3, CAPN5, CAPN7, CAPRIN2, CAPZA1, CAPZA2,
CARD10, CARD19, CARF, CASC3, CASD1, CASK, CASTOR1, CATSPER2, CAVIN3, CBL, CBR4, CBX4, CC2D1B, CC2D2A, CCAR1, CCDC127, CCDC149, CCDC186, CCDC39, CCDC43, CCDC6, CCDC71L, CCDC80, CCDC82, CCDC88A,
CCDC88C, CCDC90B, CCDC93, CCDC97, CCHCR1, CCL19, CCL5, CCN1, CCN3, CCN5, CCNB1, CCNDBP1, CCNG1, CCNH, CCNK, CCNL2, CCNT1, CCPG1, CCRL2, CCSAP, CCT2, CCT3, CCT4, CCT5, CCT6A,
CCT7, CCT8, CD109, CD1D, CD2, CD276, CD2AP, CD302, CD36, CD38, CD4, CD53, CD55, CD58, CD63, CD68, CD72, CD83, CD84, CD86, CD99L2, CDAN1, CDC14A, CDC25B, CDC26,
CDC27, CDC42BPA, CDC42EP3, CDC42EP4, CDC42SE1, CDC5L, CDC7, CDC73, CDH11, CDH13, CDH18, CDH2, CDH20, CDH22, CDH6, CDHR1, CDIP1, CDK10, CDK12, CDK13, CDK14, CDK16, CDK18, CDK20, CDK2AP1,
CDK5RAP2, CDK5RAP3, CDK6, CDK7, CDK9, CDKN1B, CDKN2A, CDKN2B, CDKN2C, CDS1, CEBPA, CEBPD, CEBPG, CEBPZ, CELF2, CELSR1, CENATAC, CENPI, CENPK, CENPM, CEP164, CEP192, CEP20, CEP295, CEP350,
CEP41, CEP68, CEP85, CEP85L, CEP89, CEP95, CEP97, CERS5, CFAP97, CFB, CH25H, CHCHD2, CHCHD3, CHD2, CHD4, CHD6, CHD8, CHDH, CHGA, CHI3L1, CHIC1, CHIC2, CHL1, CHMP2A, CHMP2B,
CHMP3, CHMP4A, CHMP4B, CHMP5, CHN1, CHODL, CHORDC1, CHPF2, CHPT1, CHRDL1, CHST11, CHST15, CHST2, CHST3, CHSY1, CHUK, CHURC1, CIAO1, CIAO2B, CIART, CIB1, CIB2, CIC, CILK1, CITED1,
CITED2, CIZ1, CLASP2, CLCF1, CLCN6, CLDN1, CLDN10, CLDN3, CLDN5, CLEC16A, CLEC19A, CLEC2D, CLEC7A, CLINT1, CLIP1, CLIP2, CLIP3, CLK1, CLK2, CLMN, CLN6, CLN8, CLNS1A, CLOCK, CLPB,
CLPX, CLSTN1, CLTC, CLUH, CMAS, CMBL, CMIP, CMKLR1, CMPK1, CMTM6, CMTR1, CNDP2, CNIH1, CNKSR3, CNMD, CNNM2, CNNM3, CNOT1, CNOT11, CNOT2, CNOT3, CNOT4, CNOT6L, CNOT7, CNOT8,
CNOT9, CNPPD1, CNPY3, CNRIP1, CNTF, CNTFR, CNTLN, CNTN1, COA4, COBLL1, COG1, COG2, COG4, COG6, COG7, COG8, COL11A2, COL14A1, COL18A1, COL22A1, COL2A1, COL4A6, COL5A2, COMMD1, COMMD4,
COMT, COPB2, COPG2, COPS2, COPS3, COPS4, COPS5, COPZ1, COQ10B, COQ2, COQ4, COQ5, COQ6, COQ9, CORO1C, CORO6, COX10, COX15, COX4I1, COX5A, COX5B, COX6B1, COX7A1, COX7A2, COX7A2L,
COX7C, CP, CPE, CPEB3, CPEB4, CPED1, CPLANE1, CPLX1, CPNE1, CPNE3, CPPED1, CPSF3, CPSF6, CPT1B, CPVL, CPXM2, CRABP2, CRACD, CRAMP1, CRAT, CRB2, CRBN, CREB1, CREBBP, CREBRF,
CREM, CRHR1, CRIM1, CRKL, CRLF3, CRTC2, CRTC3, CRYBB3, CRYZL1, CSDC2, CSF1, CSF2RB, CSF3R, CSGALNACT2, CSMD1, CSNK2A2, CSPG4, CSPP1, CSRNP3, CSRP2, CSTF1, CSTF2T, CSTF3, CTDNEP1, CTDSP2,
CTDSPL, CTF1, CTIF, CTNNA2, CTNNA3, CTNS, CTRC, CTSA, CTSC, CTSO, CTSV, CTSZ, CTTNBP2, CTTNBP2NL, CUEDC2, CUL1, CUL3, CUL7, CUTA, CUX2, CWC25, CWF19L1, CWF19L2, CX3CR1, CXADR,
CXCL16, CYB561, CYB5A, CYBB, CYC1, CYGB, CYLD, CYP27A1, CYP2A19, CYP2B6B, CYP2J34, CYP2U1, CYP3A22, CYP46A1, CYP4V2, CYP7B1, CYRIA, CYRIB, CYSRT1, CYTH1, CYTH2, CYTH4, CZIB, DAAM1, DAB1,
DACT2, DAGLA, DAPL1, DBP, DBT, DCAF1, DCAF17, DCAF6, DCAF8, DCAKD, DCHS1, DCLK2, DCP1A, DCT, DCTD, DCTN1, DCTN2, DCTN5, DCTPP1, DCUN1D3, DCUN1D4, DCUN1D5, DCX, DDAH1, DDHD1,
DDHD2, DDX1, DDX10, DDX18, DDX28, DDX3X, DDX50, DECR1, DECR2, DEDD, DEF8, DEK, DELE1, DENND10, DENND11, DENND1A, DENND1B, DENND4A, DENND4C, DENND6A, DEPDC5, DERL1, DES, DESI1, DESI2,
DGCR8, DGKA, DGKD, DGKH, DGKQ, DGUOK, DHCR7, DHDDS, DHX15, DHX16, DHX35, DHX37, DIABLO, DIAPH2, DICER1, DIP2B, DIP2C, DIPK1A, DIPK1B, DISP1, DISP3, DIXDC1, DKC1, DLAT, DLC1,
DLEU7, DLG2, DLGAP2, DLGAP4, DLL1, DMPK, DMTF1, DMXL2, DNAH9, DNAJA1, DNAJA2, DNAJA4, DNAJB11, DNAJB12, DNAJB2, DNAJB5, DNAJB9, DNAJC1, DNAJC10, DNAJC13, DNAJC14, DNAJC16, DNAJC7, DNAJC8, DNAL1,
DNASE1L1, DNM3, DNMT3B, DNTTIP2, DOC2A, DOCK1, DOCK10, DOCK3, DOCK4, DOCK5, DOCK7, DOCK8, DOCK9, DOK1, DOK5, DONSON, DOP1A, DPAGT1, DPCD, DPEP1, DPF2, DPH5, DPP10, DPP4, DPP6,
DPP7, DPP8, DPP9, DPY19L3, DR1, DRAM2, DRAXIN, DRD2, DRG1, DROSHA, DRP2, DSCAM, DTD1, DTNB, DTWD1, DTX3, DUSP10, DUSP11, DUSP12, DUSP16, DUSP18, DUSP3, DXO, DYNC1I1, DYNC1I2,
DYNC2H1, DYRK1B, DZANK1, E2F4, EBAG9, EBF1, EBF3, EBP, ECE1, ECH1, ECHDC1, ECHDC2, ECI2, ECM1, ECPAS, EDA, EDC4, EDEM3, EDNRB, EDRF1, EEF1AKMT3, EEF1B2, EEF1D, EEF2, EEFSEC,
EFCAB14, EFEMP1, EFNA1, EFR3A, EFTUD2, EGFL8, EGFR, EGLN1, EGLN3, EHBP1, EHD1, EHHADH, EHMT2, EID1, EIF1AD, EIF1AY, EIF1B, EIF2AK2, EIF2B1, EIF2B5, EIF3A, EIF3E, EIF3J, EIF4A2, EIF4A3,
EIF4E, EIF4EBP1, EIF4G1, ELAPOR2, ELAVL3, ELF1, ELF2, ELL2, ELMO2, ELN, ELOA, ELOB, ELOVL1, ELOVL2, ELP2, ELP3, EMC1, EMC10, EMC2, EMC3, EMG1, EML4, EMP3, EMSY, EN2,
ENAH, ENDOD1, ENHO, ENO4, ENOPH1, ENSA, ENTPD4, ENTPD5, ENTPD6, ENTPD7, ENTREP1, ENTREP3, EP300, EP400, EPAS1, EPB41L3, EPC1, EPC2, EPDR1, EPG5, EPHA4, EPHA5, EPHA7, EPHB2, EPRS1,
EPS8, ERAL1, ERBB3, ERC1, ERCC8, ERFE, ERG, ERGIC1, ERGIC2, ERGIC3, ERH, ERI2, ERI3, ERLEC1, ERLIN2, ERMAP, ERMP1, ERO1A, ERO1B, ERP29, ESF1, ESS2, ESYT2, ETFA, ETFB,
ETFDH, ETFRF1, ETS1, EVI2A, EVI2B, EVI5L, EXD2, EXOC5, EXOC6B, EXOC7, EXOSC10, EXOSC6, EXOSC8, EXOSC9, EXT1, EXTL3, EYA2, EYA3, EZH1, EZR, F10, F11R, F1RHI4_PIG, F1RIK6_PIG, F1RJS7_PIG,
F1RNZ2_PIG, F1RW79_PIG, F1RXG7_PIG, F1S0K0_PIG, F1S4M2_PIG, F1S7L1_PIG, F1SCQ0_PIG, F1SDC8_PIG, F8, F8A1, FAABTP, FABP5, FADS6, FAF1, FAH, FAM102A, FAM120A, FAM120B, FAM120C, FAM135A, FAM13A, FAM13C, FAM149A, FAM169A, FAM174B,
FAM178B, FAM199X, FAM204A, FAM20B, FAM234B, FAM3C, FAM53B, FAM76A, FAM8A1, FANK1, FAR1, FAR2, FARSB, FASTKD4, FAT3, FAXC, FBH1, FBLN1, FBLN2, FBLN7, FBP1, FBRSL1, FBXL19, FBXL3, FBXL4,
FBXL5, FBXO11, FBXO17, FBXO28, FBXO30, FBXO33, FBXO39, FBXO6, FBXO7, FBXO8, FBXO9, FBXW11, FBXW4, FBXW5, FCER1G, FCF1, FCGR2B, FCHO2, FCHSD2, FCN1, FCN2, FDPS, FEN1, FEZ2, FGD1,
FGD3, FGD4, FGD6, FGF2, FGFR1, FGFR1OP2, FGR, FH, FHIP2A, FHL2, FHL3, FHOD3, FICD, FIGN, FIP1L1, FIS1, FITM2, FKBP10, FKBP14, FKBP15, FKBP1B, FKBP5, FLNC, FLT1, FLT3,
FMN2, FMO1, FMR1, FNBP1, FNBP1L, FNDC1, FNDC3A, FNDC3B, FNTB, FOS, FOXE3, FOXJ3, FOXN2, FOXN4, FOXO1, FOXO4, FOXP2, FOXP3, FOXP4, FOXQ1, FPGS, FRAS1, FRMD3, FRMD4B, FRMD5,
FRMD6, FRRS1, FRZB, FSCN1, FUCA1, FUCA2, FUNDC1, FUNDC2, FURIN, FUS, FUT9, FXR1, FYRD1, FYTTD1, FZD10, FZD3, FZD4, FZD5, FZD7, G6PC3, GAB2, GABARAPL2, GABRG1, GADD45B, GAK,
GALK2, GALNS, GALNT1, GALNT2, GALNT7, GALR3, GALT, GAMT, GAN, GAP43, GARNL3, GARRE1, GARS1, GART, GAS2L3, GAS7, GASK1A, GATA3, GATC, GATM, GBA2, GBF1, GCA, GCLC, GCLM,
GCN1, GDAP1, GDAP1L1, GDF11, GDF9, GDI2, GET1, GFPT1, GFRA1, GFUS, GGA1, GGCX, GGT5, GGT7, GHITM, GHRHR, GID8, GIGYF1, GINM1, GIT1, GIT2, GJB1, GLB1L, GLCCI1, GLDN,
GLIPR1, GLIPR2, GLIS2, GLO1, GLRX5, GLS, GLYCTK, GLYR1, GM2A, GMNN, GMPPA, GMPR2, GNA12, GNAI3, GNB2, GNB5, GNG10, GNL2, GNL3L, GNPTAB, GNPTG, GNRHR2, GOLGA1, GOLGA3, GOLGA4,
GOLM1, GOLM2, GOLPH3L, GORASP1, GORASP2, GOSR2, GP1BB, GPAA1, GPANK1, GPAT4, GPATCH2L, GPBP1, GPBP1L1, GPC1, GPC6, GPD1, GPD2, GPER1, GPHN, GPR107, GPR137B, GPR155, GPR180, GPR19, GPR83,
GPRC5B, GPRIN1, GPS2, GPT2, GPX4, GPX8, GRAMD1A, GRAMD1C, GRAMD2A, GRB2, GRIA3, GRIA4, GRIFIN, GRIK3, GRIN2C, GRIN3A, GRIPAP1, GRK3, GRM7, GRN, GRSF1, GSG1L, GSK3A, GSPT1, GSR,
GSTZ1, GTF2A1, GTF2E2, GTF2I, GTF2IRD1, GTF3C3, GTF3C4, GTF3C5, GTF3C6, GTPBP1, GUCA2B, GUCD1, GUCY1B1, GYG1, GYPC, GYS1, GZMB, H1-3, H2AC12, H2AC20, H2AC21, H2AW, H2AZ1, HABP4, HACE1,
HADH, HADHA, HADHB, HAMP, HAND2, HAPLN2, HAS1, HAUS6, HBB, HBS1L, HCCS, HCFC1R1, HCFC2, HCN3, HDAC1, HDAC2, HDAC4, HDAC5, HDAC6, HDAC7, HDAC9, HDDC3, HDGF, HDGFL3, HDHD2,
HEATR5A, HEATR5B, HEBP1, HECTD1, HECTD4, HELZ, HEPACAM2, HERC1, HERC2, HERC4, HES7, HEXA, HEXD, HHAT, HHEX, HHIP, HHIPL1, HIBADH, HIC2, HIF1AN, HIGD1A, HIGD2A, HINT1, HIP1R, HIPK4,
HIRA, HK1, HLCS, HLF, HLTF, HM13, HMG20A, HMGB1, HMGXB4, HMOX2, HNF4A, HNRNPA2B1, HNRNPAB, HNRNPC, HNRNPD, HNRNPDL, HNRNPH3, HNRNPLL, HOOK3, HP, HP1BP3, HPGD, HPS1, HPS3, HPSE,
HR, HRH4, HS1BP3, HS2ST1, HS6ST1, HS6ST2, HSD11B1, HSD17B10, HSDL2, HSF2BP, HSPA12A, HSPA13, HSPE1, HSPG2, HSPH1, HUS1, HVCN1, HYCC1, HYCC2, HYI, HYOU1, I3L7K4_PIG, I3LAX9_PIG, I3LKY7_PIG, I3LLG5_PIG,
IAH1, IAPP, IARS1, IARS2, IBTK, ID1, ID4, IDE, IDH3A, IDH3B, IDH3G, IDO1, IFI30, IFI44, IFIT1, IFRD1, IFT122, IFT172, IFT46, IFT52, IGF1, IGF1R, IGF2BP2, IGF2R, IGFBP2,
IGFBP4, IGFBP6, IGFBP7, IGSF3, IGSF8, IKBIP, IKZF2, IKZF4, IKZF5, IL17B, IL17D, IL17F, IL17RA, IL17RD, IL1R1, IL34, ILDR1, ILK, ILRUN, INF2, ING3, ING4, INHA, INO80, INO80D,
INPP4A, INPP4B, INPP5A, INPP5D, INPP5F, INPP5J, INPP5K, INPPL1, INSIG1, INSYN2A, INTS12, INTS14, INTS3, INTS6, INTS9, INVS, IP6K1, IPO13, IPO5, IPO9, IQCE, IQGAP1, IQSEC1, IRAK1, IRAK2,
IRAK3, IRAK4, IREB2, IRF2, IRF3, IRF9, IRS1, ISG15, ISLR, ITGA1, ITGA10, ITGA2B, ITGA3, ITGA6, ITGB1, ITGB1BP1, ITGB2, ITGB5, ITGBL1, ITIH5, ITPK1, ITPRIP, ITSN1, ITSN2, IVD,
IVNS1ABP, JADE2, JAM2, JAZF1, JMJD8, JPH4, JPT1, JPT2, JUP, K7GKB8_PIG, K7GNK3_PIG, K7GSB8_PIG, KALRN, KANK1, KANSL1, KANSL2, KANSL3, KARS1, KAT14, KAT6A, KAT6B, KAT7, KATNAL1, KCMF1, KCNA3,
KCNC2, KCND2, KCNE5, KCNIP2, KCNIP3, KCNJ10, KCNJ2, KCNJ3, KCNJ8, KCNMA1, KCNMB1, KCNN3, KCNN4, KCNQ4, KCNT2, KCTD1, KCTD12, KCTD2, KCTD20, KCTD3, KCTD7, KDELR1, KDELR3, KDM1A, KDM2A,
KDM4A, KDM4C, KDM5A, KDM5B, KDM5C, KDM6A, KDR, KHDC4, KIAA0408, KIAA0930, KIAA1549, KIAA1671, KIAA2013, KIF13B, KIF16B, KIF1A, KIF21A, KIF21B, KIF5A, KIF7, KIFAP3, KIRREL1, KIT, KIZ, KLF13,
KLF3, KLF4, KLF6, KLF8, KLF9, KLHDC10, KLHDC3, KLHDC7B, KLHL13, KLHL18, KLHL2, KLHL22, KLHL24, KLHL28, KLHL3, KLHL32, KLHL42, KLHL5, KLHL9, KLK1, KMO, KMT2C, KMT2D, KMT5A, KPNA3,
KPNB1, KPTN, KRAS, KREMEN1, KRT8, KSR1, KTN1, KYAT3, LACC1, LAMA2-2, LAMA4, LAMB2, LAMP1, LAMTOR1, LAMTOR3, LAMTOR4, LANCL1, LANCL2, LAPTM5, LARP4, LARP4B, LAS1L, LATS1, LCLAT1, LCN2,
LCORL, LDAH, LDB1, LDB2, LDB3, LDLRAD3, LDLRAP1, LEMD3, LEPROT, LGALS3, LGALS7, LGALSL, LGI1, LHB-2, LHFPL4, LHPP, LIAS, LIFR, LIG3, LIMA1, LIMCH1, LIMD1, LIMK1, LIMK2, LIMS1,
LIN7C, LINGO1, LIPE, LMAN1, LMBR1, LMBRD1, LMBRD2, LMF1, LMF2, LMO4-2, LOC100152536, LOC100152710, LOC100152940, LOC100153205, LOC100153340, LOC100153366, LOC100153468, LOC100153598, LOC100154042, LOC100154128, LOC100154179, LOC100154182, LOC100154757, LOC100154979, LOC100155572,
LOC100156664, LOC100157018, LOC100157955, LOC100511937, LOC100512195, LOC100512210, LOC100513346, LOC100513517, LOC100513863, LOC100513889, LOC100514909, LOC100515348, LOC100515534, LOC100515837, LOC100519473, LOC100521562, LOC100521688, LOC100522225, LOC100522569, LOC100522887, LOC100523244, LOC100524144, LOC100524431, LOC100524855, LOC100525350,
LOC100620521, LOC100621521, LOC100622590, LOC100622780, LOC100623255, LOC100624109-2, LOC100624131, LOC100624152, LOC100624329, LOC100624648, LOC100736566, LOC100736710, LOC100737265, LOC102158693, LOC102159861, LOC102161654, LOC102162486, LOC102164547, LOC102165849, LOC102166678, LOC102167001, LOC106504189, LOC106506400, LOC110255204, LOC110255326,
LOC110255360, LOC110257159, LOC110257935, LOC110258131, LOC110258620, LOC110258642, LOC110259080, LOC110259162, LONP2, LONRF3, LOX, LPAR4, LPGAT1, LPIN3, LPP, LRATD2, LRBA, LRCH1, LRCH2, LRCH3, LRCH4, LRIG1, LRIG2, LRIG3, LRP10,
LRP11, LRP6, LRPAP1, LRPPRC, LRR1, LRRC1, LRRC20, LRRC27, LRRC3C, LRRC4, LRRC40, LRRC41, LRRC45, LRRC47, LRRC49, LRRC58, LRRC8A, LRRIQ4, LRRK1, LRRK2, LRRN4, LRRTM3, LRTM2, LSAMP, LSG1,
LSM1, LSM2, LSM6, LSMEM2, LTA, LTA4H, LTBP1, LTN1, LUC7L3, LUZP1, LXN, LY75, LYN, LYPLA1, LYST, LYVE1, LYZL6, LZIC, LZTFL1, LZTS2, M6PR, MAD2L1BP, MADCAM1, MADD, MAGI2,
MAGI3, MAGT1, MAK16, MAML2, MAML3, MAMLD1, MAN1A1, MAN1A2, MAN2A2, MANBAL, MANEA, MANF, MAP1A, MAP1LC3A, MAP1LC3B, MAP2, MAP2K4, MAP3K1, MAP3K12, MAP3K2, MAP3K3, MAP3K7, MAP3K9, MAP4K3, MAP4K4,
MAP7D1, MAPK10, MAPK14, MAPK4, MAPK6, MAPK8, MAPKAPK2, MAPKAPK3, MAPKAPK5, MAPKBP1, MARCHF5, MARCHF6, MARCKS, MARF1, MARK4, MASP1, MATN2, MATN4, MAVS, MAZ, MBD2, MBD5, MBIP, MBNL3, MBOAT7,
MBTD1, MBTPS1, MBTPS2, MCAT, MCFD2, MCL1, MCM2, MCM3AP, MCMBP, MCOLN2, MDGA2, MDM2, MDM4, MDN1, ME2, ME3, MEA1, MECP2, MED1, MED12, MED12L, MED14, MED15, MED17, MED23,
MED6, MED9, MEF2D, MEGF6, MEGF9, MEOX2, MESD, MESP2, MET, METAP2, METTL16, METTL25, METTL3, METTL9, MEX3A, MFAP5, MFGE8, MFN2, MFNG, MFSD11, MFSD6, MFSD8, MGA, MGAT4A, MGAT5,
MGMT, MGRN1, MGST3, MIA3, MICAL2, MICU1, MICU3, MID1, MID1IP1, MIEF1, MIER3, MIF, MIF4GD, MINDY1, MINK1, MINPP1, MIOS, MIR105-1, MIR107, MIR1224, MIR130B, MIR133B, MIR1343, MIR149, MIR181A-1,
MIR181B-2, MIR182, MIR185, MIR192, MIR195, MIR210, MIR212, MIR214, MIR23A, MIR23B, MIR27A, MIR30D, MIR320, MIR326, MIR338, MIR342, MIR370, MIR383, MIR503, MIR7-2, MIR874, MIR935, MIR95, MIRLET7A-1, MITF,
MKKS, MKNK1, MLC1, MLH1, MLLT10, MLLT3, MLXIP, MMAB, MMP14, MMP15, MMS19, MMUT, MNAT1, MOB1B, MOK, MON2, MORC2, MORN4, MOSPD1, MOSPD2, MOSPD3, MPC2, MPDU1, MPDZ, MPHOSPH9,
MPPE1, MPPED2, MPZL2, MRC2, MROH1, MRPL14, MRPL18, MRPL3, MRPL38, MRPL39, MRPL47, MRPL48, MRPL49, MRPL52, MRPL53, MRPS18A, MRPS21, MRPS22, MRPS26, MRPS6, MRRF, MRTFA, MRTFB, MSANTD2, MSH4,
MSI1, MSI2, MSL2, MSRB3, MST1R, MTA3, MTARC1, MTCH1, MTDH, MTF1, MTFR1, MTFR1L, MTHFD1, MTHFD2L, MTHFR, MTHFSD, MTMR1, MTMR10, MTMR2, MTMR3, MTMR7, MTMR9, MTO1, MTR, MTSS1,
MTSS2, MTUS1, MVK, MXD1, MYBL1, MYBL2, MYCBP2, MYD88, MYEF2, MYH1, MYH11, MYL9, MYNN, MYO10, MYO16, MYO1D, MYO1E, MYO5A, MYO6, MYO9A, MYRIP, MYSM1, N4BP1, NAA10, NAA15,
NAA25, NAA35, NAA50, NAAA, NAALADL2, NAB2, NABP1, NABP2, NACC1, NAMPT, NAP1L1, NAPA, NAPG, NARS1, NASP, NAV3, NAXE, NBEAL1, NBEAL2, NBL1, NBN, NCALD, NCAM2, NCAPG2, NCBP1,
NCBP2, NCBP3, NCEH1, NCK1, NCKAP1, NCKAP1L, NCKAP5, NCKAP5L, NCL, NCMAP, NCOA2, NCOA3, NCOA4, NCOA5, NCOR2, NCS1, NCSTN, ND6, NDEL1, NDFIP1, NDFIP2, NDP, NDST2, NDST3, NDUFA12,
NDUFA3, NDUFA9, NDUFAB1, NDUFAF1, NDUFB2, NDUFB9, NDUFS2, NDUFS6, NDUFS7, NDUFV2, NDUFV3, NEBL, NECAP2, NECTIN3, NEDD1, NEDD4L, NEGR1, NEK4, NEK7, NEK9, NELFE, NEMF, NES, NFATC2, NFKBIL1,
NFS1, NFXL1, NFYB, NFYC, NGEF, NGFR, NGLY1, NHEJ1, NHERF1, NHERF2, NHS, NHSL1, NHSL2, NIBAN1, NIBAN2, NIF3L1, NIFK, NIM1K, NIN, NIPAL3, NIPAL4, NIPBL, NIPSNAP1, NIPSNAP3A, NKAPD1

Identifier: BTO:0000966
Parent terms: part of eye
